Progenitor cell, Cortex
Homo sapiens, CellMarker 2.0

Cell Ontology: CL:0011026
Papers: hESC-Derived Thalamic Organoids Form Reciprocal Projections When Fused with Cortical Organoids. Cell stem cell 2019 (PMID 30799279)
Tissue: Cortex
Condition: normal

Marker genes (1):
- PAX6 (paired box 6): experiment (PMID 30799279)
